Organism: Homo sapiens
Source: miEAA, GO Annotations indirect mature

microRNAs (1):
- hsa-let-7i-5p

microRNA set: negative regulation of metanephric S-shaped body morphogenesis (GO:2000005)
